# Parkinson's disease 7

Organism: Drosophila melanogaster
Source: Alliance of Genome Resources disease annotations
Evidence codes: IEA electronic annotation

An early-onset Parkinson's disease that has material basis in homozygous or compound heterozygous mutation in the PARK7 gene on chromosome 1p36.

Associated genes (2):
- DJ-1alpha (DJ-1alpha): implicated, CEC (DJ-1α<Δ72>) PMID:29142100; CEA (P{UAS-DJ-1α.RNAi.Sym}unspecified) PMID:17651920 | implicated via orthology, IEA based on PARK7 (Hsa), Park7 (Mmu)
- dj-1beta (dj-1beta): implicated, CEA (P{EP}dj-1β<GE23381>) PMID:19416715; CEA (dj-1β<ex54>) PMID:16203113; CEA (dj-1β<ex54>) PMID:35444068; 10 more | implicated via orthology, IEA based on PARK7 (Hsa), Park7 (Mmu)

Identifier: DOID:0060370
Synonyms: autosomal recessive early-onset Parkinson's disease 7; autosomal recessive early-onset Parkinson disease 7; PARK7; PARK7-RELATED DISORDERS; Parkinson disease 7
Parent terms: is a autosomal recessive disease; is a early-onset Parkinson's disease
